Organism: Homo sapiens
Source: miEAA, GO Annotations indirect mature

microRNAs (104):
- hsa-miR-1-3p
- hsa-miR-103a-3p
- hsa-miR-103b
- hsa-miR-106a-5p
- hsa-miR-106b-5p
- hsa-miR-1184
- hsa-miR-122-5p
- hsa-miR-1224-3p
- hsa-miR-1226-3p
- hsa-miR-124-3p
- hsa-miR-1245a
- hsa-miR-125a-5p
- hsa-miR-1260a
- hsa-miR-1260b
- hsa-miR-1304-3p
- hsa-miR-130b-3p
- hsa-miR-138-2-3p
- hsa-miR-143-5p
- hsa-miR-148a-5p
- hsa-miR-148b-3p
- hsa-miR-155-5p
- hsa-miR-16-5p
- hsa-miR-17-5p
- hsa-miR-181a-5p
- hsa-miR-181b-5p
- hsa-miR-181c-5p
- hsa-miR-181d-5p
- hsa-miR-18a-3p
- hsa-miR-1915-3p
- hsa-miR-192-5p
- hsa-miR-193a-3p
- hsa-miR-205-3p
- hsa-miR-205-5p
- hsa-miR-20a-5p
- hsa-miR-20b-5p
- hsa-miR-21-5p
- hsa-miR-215-5p
- hsa-miR-222-5p
- hsa-miR-26b-5p
- hsa-miR-30a-3p
- hsa-miR-30d-3p
- hsa-miR-30e-3p
- hsa-miR-3135b
- hsa-miR-3155a
- hsa-miR-3155b
- hsa-miR-3176
- hsa-miR-328-3p
- hsa-miR-3609
- hsa-miR-3622b-5p
- hsa-miR-3652
- hsa-miR-3659
- hsa-miR-373-3p
- hsa-miR-375-3p
- hsa-miR-378a-3p
- hsa-miR-3922-3p
- hsa-miR-4418
- hsa-miR-4430
- hsa-miR-4433a-3p
- hsa-miR-4433b-3p
- hsa-miR-4517
- hsa-miR-4658
- hsa-miR-4700-3p
- hsa-miR-4714-3p
- hsa-miR-4719
- hsa-miR-4726-3p
- hsa-miR-4796-3p
- hsa-miR-484
- hsa-miR-504-3p
- hsa-miR-509-3-5p
- hsa-miR-509-5p
- hsa-miR-519a-3p
- hsa-miR-519b-3p
- hsa-miR-519c-3p
- hsa-miR-519d-3p
- hsa-miR-526b-3p
- hsa-miR-532-3p
- hsa-miR-545-5p
- hsa-miR-548ah-5p
- hsa-miR-5693
- hsa-miR-5698
- hsa-miR-574-5p
- hsa-miR-6499-3p
- hsa-miR-6504-3p
- hsa-miR-6513-3p
- hsa-miR-656-5p
- hsa-miR-6749-3p
- hsa-miR-6764-5p
- hsa-miR-6765-3p
- hsa-miR-6790-5p
- hsa-miR-6807-5p
- hsa-miR-6840-3p
- hsa-miR-6842-3p
- hsa-miR-6854-5p
- hsa-miR-6890-3p
- hsa-miR-7151-3p
- hsa-miR-7153-3p
- hsa-miR-7156-3p
- hsa-miR-7705
- hsa-miR-8079
- hsa-miR-877-5p
- hsa-miR-889-5p
- hsa-miR-9-5p
- hsa-miR-93-3p
- hsa-miR-93-5p

microRNA set: ciliary transition fiber (GO:0097539)
